# lead ion transport

Organism: Homo sapiens
Source: Gene Ontology annotations
Aspect: biological process
Evidence codes: IDA direct assay

The directed movement of lead (Pb) ions into, out of or within a cell, or between cells, by means of some agent such as a transporter or pore.

Genes annotated directly (1):
- SLC11A2 (solute carrier family 11 member 2): involved in, IDA PMID:12127992; IDA PMID:17109629

Identifier: GO:0015692
Parent terms: is a metal ion transport
